Gene set: Regulation of Actin Cytoskeleton(Homo sapiens)
Species: Homo sapiens
Database: Harmonizome dataset WikiPathways Pathways 2014
Link: http://www.wikipathways.org/instance/WP51_r79977
Set type: pathway

Genes (144):
- BAIAP2 (BAR/IMD domain containing adaptor protein 2)
- GNA12 (G protein subunit alpha 12)
- PIK3CA (phosphatidylinositol-4,5-bisphosphate 3-kinase catalytic subunit alpha)
- PDGFB (platelet derived growth factor subunit B)
- FGF23 (fibroblast growth factor 23)
- PDGFRA (platelet derived growth factor receptor alpha)
- KRAS (KRas proto-oncogene, GTPase)
- FGF8 (fibroblast growth factor 8)
- FGD1 (FYVE, RhoGEF and PH domain containing 1)
- PIP4K2C (phosphatidylinositol-5-phosphate 4-kinase type 2 gamma)
- FGF9 (fibroblast growth factor 9)
- MYL3 (myosin light chain 3)
- FGF2 (fibroblast growth factor 2)
- IQGAP1 (IQ motif containing GTPase activating protein 1)
- PFN1 (profilin 1)
- ACTN1 (actinin alpha 1)
- PIK3R4 (phosphoinositide-3-kinase regulatory subunit 4)
- PIK3C2B (phosphatidylinositol-4-phosphate 3-kinase catalytic subunit type 2 beta)
- PPP1R12A (protein phosphatase 1 regulatory subunit 12A)
- FGF18 (fibroblast growth factor 18)
- MAP2K2 (mitogen-activated protein kinase kinase 2)
- ARPC5 (actin related protein 2/3 complex subunit 5)
- CHRM4 (cholinergic receptor muscarinic 4)
- FGF14 (fibroblast growth factor 14)
- FGF5 (fibroblast growth factor 5)
- ARHGEF6 (Rac/Cdc42 guanine nucleotide exchange factor 6)
- ARHGAP35 (Rho GTPase activating protein 35)
- MYL1 (myosin light chain 1)
- BRK1 (BRICK1 subunit of SCAR/WAVE actin nucleating complex)
- MRAS (muscle RAS oncogene homolog)
- NCKAP1 (NCK associated protein 1)
- FGF1 (fibroblast growth factor 1)
- PDGFA (platelet derived growth factor subunit A)
- NRAS (NRAS proto-oncogene, GTPase)
- PXN (paxillin)
- PIP4K2A (phosphatidylinositol-5-phosphate 4-kinase type 2 alpha)
- CYFIP2 (cytoplasmic FMR1 interacting protein 2)
- ARHGEF1 (Rho guanine nucleotide exchange factor 1)
- ACTB (actin beta)
- TMSB4X (thymosin beta 4 X-linked)
- CHRM5 (cholinergic receptor muscarinic 5)
- PAK5 (p21 (RAC1) activated kinase 5)
- PIP5KL1 (phosphatidylinositol-4-phosphate 5-kinase like 1)
- ABI2 (abl interactor 2)
- APC (APC regulator of Wnt signaling pathway)
- SSH3 (slingshot protein phosphatase 3)
- PTK2 (protein tyrosine kinase 2)
- ROCK2 (Rho associated coiled-coil containing protein kinase 2)
- ROCK1 (Rho associated coiled-coil containing protein kinase 1)
- GIT1 (GIT ArfGAP 1)
- CRK (CRK proto-oncogene, adaptor protein)
- MYLK (myosin light chain kinase)
- ENAH (ENAH actin regulator)
- FGF7 (fibroblast growth factor 7)
- BRAF (B-Raf proto-oncogene, serine/threonine kinase)
- BCAR1 (BCAR1 scaffold protein, Cas family member)
- EGF (epidermal growth factor)
- CSK (C-terminal Src kinase)
- MAPK6 (mitogen-activated protein kinase 6)
- PIP5K1C (phosphatidylinositol-4-phosphate 5-kinase type 1 gamma)
- RRAS (RAS related)
- FGFR2 (fibroblast growth factor receptor 2)
- PIP5K1B (phosphatidylinositol-4-phosphate 5-kinase type 1 beta)
- PAK1 (p21 (RAC1) activated kinase 1)
- GNG12 (G protein subunit gamma 12)
- MAPK1 (mitogen-activated protein kinase 1)
- SOS1 (SOS Ras/Rac guanine nucleotide exchange factor 1)
- PIP4K2B (phosphatidylinositol-5-phosphate 4-kinase type 2 beta)
- MOS (MOS proto-oncogene, serine/threonine kinase)
- PIK3R1 (phosphoinositide-3-kinase regulatory subunit 1)
- PAK6 (p21 (RAC1) activated kinase 6)
- SSH1 (slingshot protein phosphatase 1)
- PIK3C2G (phosphatidylinositol-4-phosphate 3-kinase catalytic subunit type 2 gamma)
- MAPK3 (mitogen-activated protein kinase 3)
- CHRM2 (cholinergic receptor muscarinic 2)
- GNA13 (G protein subunit alpha 13)
- F2 (coagulation factor II, thrombin)
- GSN (gelsolin)
- FGFR4 (fibroblast growth factor receptor 4)
- RASSF7 (Ras association domain family member 7)
- MYH10 (myosin heavy chain 10)
- EZR (ezrin)
- F2R (coagulation factor II thrombin receptor)
- FGF6 (fibroblast growth factor 6)
- FN1 (fibronectin 1)
- MAP2K1 (mitogen-activated protein kinase kinase 1)
- DOCK1 (dedicator of cytokinesis 1)
- FGF13 (fibroblast growth factor 13)
- MSN (moesin)
- CDC42 (cell division cycle 42)
- FGF21 (fibroblast growth factor 21)
- CFL1 (cofilin 1)
- RHOA (ras homolog family member A)
- RAC2 (Rac family small GTPase 2)
- SLC9A1 (solute carrier family 9 member A1)
- ITGA1 (integrin subunit alpha 1)
- RAC1 (Rac family small GTPase 1)
- ARHGEF7 (Rho guanine nucleotide exchange factor 7)
- FGF20 (fibroblast growth factor 20)
- FGF3 (fibroblast growth factor 3)
- PDGFRB (platelet derived growth factor receptor beta)
- FGF11 (fibroblast growth factor 11)
- PIP5K1A (phosphatidylinositol-4-phosphate 5-kinase type 1 alpha)
- FGF10 (fibroblast growth factor 10)
- SSH2 (slingshot protein phosphatase 2)
- FGFR3 (fibroblast growth factor receptor 3)
- RDX (radixin)
- CHRM1 (cholinergic receptor muscarinic 1)
- WASF2 (WASP family member 2)
- ACTG1 (actin gamma 1)
- VCL (vinculin)
- SOS2 (SOS Ras/Rho guanine nucleotide exchange factor 2)
- PIK3CG (phosphatidylinositol-4,5-bisphosphate 3-kinase catalytic subunit gamma)
- PIK3R5 (phosphoinositide-3-kinase regulatory subunit 5)
- PAK2 (p21 (RAC1) activated kinase 2)
- PIK3R2 (phosphoinositide-3-kinase regulatory subunit 2)
- PAK4 (p21 (RAC1) activated kinase 4)
- BDKRB2 (bradykinin receptor B2)
- PAK3 (p21 (RAC1) activated kinase 3)
- WAS (WASP actin nucleation promoting factor)
- PIK3R3 (phosphoinositide-3-kinase regulatory subunit 3)
- FGF4 (fibroblast growth factor 4)
- FGF12 (fibroblast growth factor 12)
- PIK3CD (phosphatidylinositol-4,5-bisphosphate 3-kinase catalytic subunit delta)
- MAPK4 (mitogen-activated protein kinase 4)
- FGF22 (fibroblast growth factor 22)
- FGF17 (fibroblast growth factor 17)
- BDKRB1 (bradykinin receptor B1)
- VAV1 (vav guanine nucleotide exchange factor 1)
- CHRM3 (cholinergic receptor muscarinic 3)
- LIMK1 (LIM domain kinase 1)
- CFL2 (cofilin 2)
- RRAS2 (RAS related 2)
- RAF1 (Raf-1 proto-oncogene, serine/threonine kinase)
- VIL1 (villin 1)
- PIK3CB (phosphatidylinositol-4,5-bisphosphate 3-kinase catalytic subunit beta)
- PIK3C3 (phosphatidylinositol 3-kinase catalytic subunit type 3)
- EGFR (epidermal growth factor receptor)
- RAC3 (Rac family small GTPase 3)
- FGFR1 (fibroblast growth factor receptor 1)
- CD14 (CD14 molecule)
- ARHGEF4 (Rho guanine nucleotide exchange factor 4)
- PIK3C2A (phosphatidylinositol-4-phosphate 3-kinase catalytic subunit type 2 alpha)
- WASF1 (WASP family member 1)
